Organism: Homo sapiens
Source: Alliance of Genome Resources disease annotations
Evidence codes: IAGP association of genotype and phenotype

Associated genes (1):
- DLD: implicated, IAGP

Disease: dihydrolipoamide dehydrogenase deficiency
A maple syrup urine disease characterized biochemically by a combined deficiency of the branched-chain alpha-keto acid dehydrogenase complex (BCKDC), pyruvate dehydrogenase complex (PDC), and alpha-ketoglutarate dehydrogenase complex (KGDC) and that has material basis in homozygous or compound heterozygous mutation in the DLD gene on chromosome 7q31.
Identifier: DOID:0061204
Synonyms: Congenital Infantile Lactic Acidosis due to LAD Deficiency; DLDD; DLD deficiency; DLD-RELATED DISORDER; E3 Deficiency; Lipoamide Dehydrogenase Deficiency, Lactic Acidosis due to
Parent terms: is a autosomal recessive disease; is a Congenital Infantile Lactic Acidosis; is a maple syrup urine disease
